Abnormality of glycolysis (HP:0004366)
Homo sapiens, Enrichr library Human Phenotype Ontology

Set type: genes associated with a phenotype
Resource: http://www.human-phenotype-ontology.org/

Genes (9):
ACAT2, UQCRC2, GPI, PDHX, BCS1L, PC, LDHA, MPC1, AIFM1
